Organism: Mus musculus
Source: miEAA, miRWalk GO mature

microRNAs (2):
- mmu-miR-19b-3p
- mmu-miR-301b-3p

microRNA set: GO0042730 fibrinolysis
